Phenotype: decreased hyoid bone size
Species: Mus musculus
Database: Mouse Genome Informatics, Mammalian Phenotype annotations of single-gene genotypes
Description: reduced size of the U-shaped bone lying between the mandible and the larynx that supports the tongue muscles
Identifier: MP:0009912
Synonyms: decreased lingual bone size; decreased tongue bone size; reduced hyoid bone size; reduced lingual bone size; reduced tongue bone size; small hyoid bone
Parent terms: is a abnormal hyoid bone morphology
Child terms with annotated genes: hyoid bone hypoplasia (3)

Genes whose perturbation gives this phenotype (1):
- Fgfrl1 (fibroblast growth factor receptor-like 1): Fgfrl1<tm1.1Ptew>/Fgfrl1<tm1.1Ptew> PMID:19383940

Further genes annotated to more specific terms (3):
Chrd, Runx2, Wnt9a
